Disease: cholesteatoma
Species: Caenorhabditis elegans
Database: Alliance of Genome Resources disease annotations
Description: A keratosis that is characterized by keratinizing squamous epithelium located in middle ear and/or mastoid, subepithelial connective tissue and by the progressive accumulation of keratin debris with or without surrounding inflammatory reaction.
Identifier: DOID:869
Synonyms: cholesteatomas
Parent terms: is a keratosis
Child terms with annotated genes: cholesteatoma of middle ear (5)
Evidence codes: IEA electronic annotation

Associated genes (4):
- cki-2 (Cyclin-dependent kinase inhibitor domain-containing protein): marker via orthology, IEA based on CDKN1A (Hsa)
- K03B8.6 (uncharacterized protein): marker via orthology, IEA based on MMP9 (Hsa)
- sta-1 (Signal transducer and activator of transcription 1): marker via orthology, IEA based on STAT4 (Hsa)
- zmp-5 (Peptidase metallopeptidase domain-containing protein): marker via orthology, IEA based on MMP2 (Hsa)

Further genes annotated to more specific terms (2):
- hif-1 (Hypoxia-inducible factor 1;PAS domain-containing protein)
- let-756 (Protein let-756)
